# MIR4435-1HG

Organism: Homo sapiens
Source: miEAA, NPInter mature

microRNAs (11):
hsa-miR-874-3p hsa-miR-613 hsa-miR-409-5p hsa-miR-361-3p hsa-miR-6893-3p hsa-miR-154-3p hsa-miR-129-5p hsa-miR-370-3p hsa-miR-133b hsa-miR-326 hsa-miR-330-3p
